# mmu-miR-199a-3p

Organism: Mus musculus
Source: RegNetwork

Targets (459):
Nr3c2, Akt3, Ccdc25, Bhlhb9, Ppp2r5e, Tspan3, Eif5a2, Kdm5a, Rwdd2a, Dlg3, Abca1, Cnot7, Med12l, Arpp21, A930018P22Rik, Palb2, Ctss, Gm904, Scmh1, Kmt2a, Ptpn4, Phf20l1, Snn, Nid2, Zfp710,
Cdk17, Net1, Ankrd17, Zbtb4, Stim2, Fbxw11, Mcfd2, Ttc14, Neurod1, Gem, Maneal, Mapk8, Arfip2, Gclc, Ankrd44, Fgf7, Fam168a, Vrk2, Adap2, Stox2, Usp25, Creb1, Tbl1xr1, Sema3a, Cnep1r1,
Met, Fndc3a, Magi1, Prpf40a, Bcl3, Rbm25, AI597479, Lingo2, Prkaa1, Htr2c, Tnfaip8l2, Celsr2, Fn1, Kdm3a, Unc13c, Tacc2, Kcnab1, Kif2a, Jdp2, Ak4, Gpatch2, Chga, Trim36, Lrp2, Rnf216,
Kdm6a, Bhmt2, Adam10, Tanc2, Scamp1, Rhob, Dazap1, Flrt3, Eln, Bcl2l11, Ptprf, Dpp4, Slc23a2, Lrrc1, Mapk6, Hsf2, Llgl2, Atp2b2, Arhgef12, Pnpla6, Odz3, Rock2, Erbin, Gsk3b, Gtpbp10,
Ank2, Smad1, Mgarp, Rbm27, Kcmf1, Ubap1, Scn1a, Tmod2, Arl15, Arhgef3, Add3, Rap2a, Fen1, Mbnl1, Crppa, Nectin3, Ring1, Accsl, Abhd4, Trim2, Cd55, Dlc1, Foxm1, Atg2a, Ktn1,
Wapl, Katnbl1, Taok1, Nap1l3, Nol8, Aebp2, Cd200r1, Nacc2, Itprid2, Slc30a1, Kcnd2, St18, Patz1, Ptprz1, Gpr85, Defa20, Vldlr, Lcorl, Slc12a9, Cxadr, Evi5, Srsf11, Ahctf1, Ippk, Cox7a2,
Cnr1, Zbtb34, Smarca1, Herc4, Wdr47, Tmc5, Etv1, Tagln3, Vamp3, Col19a1, Stx16, Klra14-ps, Pik3cb, Tia1, Camta1, Nkrf, Lox, Zhx2, Kcnf1, Enox2, Steap1, Zeb2, Mindy2, Cblb, Dnmt3a,
Gna12, Snx2, Mamdc2, Tshz2, Wnk1, Txlng, BC025446, Atxn1l, Ywhag, Zkscan1, C1qbp, Msi2, Uggt1, Zfp800, Cfl2, Edil3, Habp2, Bpifb2, Slc39a10, Aplp2, Cd151, Cep19, Csnk1g1, Tmem62, Aff4,
Mfsd6, Cib4, Dpagt1, Cav2, Matr3, Efl1, Cd2ap, Rb1, Arid1a, Dcbld2, Mmp24, Calcrl, Arhgap36, Gnas, Suz12, Zbtb18, Rbm47, Cnih2, Zfp827, Dmrtc1a, Nfe2l2, Sra1, Fyn, Ddhd1, Setmar,
Tardbp, Sinhcaf, Ywhae, Nobox, Pak4, BC013529, Fry, Sumo3, Cnga2, Ccl7, Slc22a5, Smim15, Scn8a, Galnt7, Nlrp4f, Ube2h, Tab3, Dmd, Ube2e2, Tubgcp3, Dtna, Ppp2r2a, Id4, Myo5a, G3bp2,
Taf3, Itga1, Fam76b, Mllt10, Shoc2, Rfx3, Ddx42, Pikfyve, Itpk1, Mbd6, Cyb5b, Hdgfl3, Sesn3, Gfpt2, Serpine2, Arhgap26, Atl1, Cadm3, D030056L22Rik, Ccdc88a, Gpm6a, Luc7l3, Tmsb4x, Reps2, Adamtsl3,
Egflam, Sort1, Ttn, Csf2, Sirpb1a, Arid4b, Tex56, Phf6, Nxph1, Slc34a1, Pip5k1b, Nectin2, Plekhh1, Ppp1r9a, Ankrd52, Med13, Usp47, Ptpru, Qki, Ppp1r1c, Srr, Sp1, Golga4, Pde4b, Cldn12,
Ezh2, Mfap3l, Snx13, Tbp, Map2k1, Iyd, Cxxc5, Fgf10, Hnf1b, Prpf3, Itga8, Etnk1, Chrd, Dpf3, Cited2, Edem3, Edn1, Spag11b, Hectd2, Zfp523, Hbs1l, Lzts3, Clcn4, Zfp326, Dcaf7,
Proser1, Erp29, Mkrn1, Arap3, Wnt2b, Nlk, Lbr, Atad1, Acvr1c, Aqp4, Tanc1, Saraf, Cadm2, Nacc1, Pdgfra, Zeb1, Med14, Man2a1, Atxn1, Pfkfb2, Tgif2, Rnf38, Fubp1, Nova1, Bmp2,
Hycc2, Atp8a1, Shmt2, Mtf1, Col12a1, Kin, Cd86, C80913, Nfia, Bcar3, Rfx7, Dixdc1, Tvp23b, Epc1, Rnf6, Usp11, Crebrf, Atp6v1a, Rragb, Kpnb1, Rnf2, Cystm1, Srf, Hoxd4, Slain2,
Lin28b, Psd2, Pcdhga1, Stat6, Astn1, Naip1, Ebf3, Cep63, Mms22l, Ggnbp2, Dr1, Lpar4, Cab39, Lcor, Cpeb1, Sypl1, Pou2f3, Map3k4, Myo10, Ptpn9, Lratd1, Cdc14a, Insl5, Iffo2, Pon2,
Dio2, Bbx, Golgb1, Hyou1, Camsap2, Dst, Lamc2, Nap1l1, Zhx1, Xylt2, Sbno1, Zfp655, Ywhaq, Sik2, Alg8, Atrx, Runx1, Syncrip, Acvr2a, Rab14, Itga3, Ino80d, Ppm1l, Mef2c, Gpbp1l1,
Nedd4, Plag1, Rnf111, Mvb12b, Scd2, Ift57, Emc7, Rnf19a, AK129341, Sit1, Stat1, Mysm1, Rngtt, 1700025G04Rik, Pnkd, Gja1, Arhgap20, Ccser1, Zbtb33, Tmem87b, Lyzl6, Smap1, Armcx2, Shq1, Iqgap2,
Chek1, Kcna1, Eml4, Ube2g1, Mtor, Kif26b, Mapre1, Pnrc1, 4930563E22Rik
